microRNA set: detection of lipopolysaccharide (GO:0032497)
Species: Mus musculus
Database: miEAA, GO Annotations indirect mature

microRNAs (34):
- mmu-let-7e-5p
- mmu-miR-1187
- mmu-miR-1198-5p
- mmu-miR-124-3p
- mmu-miR-182-5p
- mmu-miR-1b-5p
- mmu-miR-203-3p
- mmu-miR-27a-3p
- mmu-miR-297b-3p
- mmu-miR-3097-5p
- mmu-miR-34a-5p
- mmu-miR-425-5p
- mmu-miR-466a-3p
- mmu-miR-466a-5p
- mmu-miR-466b-3p
- mmu-miR-466c-3p
- mmu-miR-466d-3p
- mmu-miR-466d-5p
- mmu-miR-466e-3p
- mmu-miR-466e-5p
- mmu-miR-466f-3p
- mmu-miR-466i-5p
- mmu-miR-466k
- mmu-miR-466l-5p
- mmu-miR-466m-3p
- mmu-miR-466n-3p
- mmu-miR-466o-3p
- mmu-miR-466p-3p
- mmu-miR-466p-5p
- mmu-miR-467g
- mmu-miR-511-3p
- mmu-miR-669f-3p
- mmu-miR-669m-3p
- mmu-miR-871-5p
